ULK2
Homo sapiens, Harmonizome dataset KEA Substrates of Kinases

unc-51 like autophagy activating kinase 2. This gene encodes a protein that is similar to a serine/threonine kinase in C. elegans which is involved in axonal elongation. The structure of this protein is similar to the C. elegans protein in that both proteins have an N-terminal kinase domain, a central proline/serine rich (PS) domain, and a C-terminal (C) domain. The gene is located within the Smith-Magenis syndrome region on chromosome 17. Alternatively spliced transcript variants encoding the same protein have been identified. [provided by RefSeq, Dec 2008] (NCBI Entrez Gene Database, 9706)

Link: http://www.ncbi.nlm.nih.gov/gene/9706
Set type: kinase
Association: substrate-kinase associations from low-throughput or high-throughput phosphoproteomics data
Measurement: association by data aggregation

Genes (1):
- BECN1 (beclin 1)
